GABA aminotransferase deficiency pathway
Homo sapiens, Rat Genome Database Pathway Ontology annotations

A condition caused by alterations in gamma aminobutyric acid metabolism due to defects in the 4-aminobutyrate aminotransferase enzyme.

Identifier: PW:0002095
Synonyms: gamma aminobutyric acid transaminase deficiency pathway
Parent terms: is a inborn error of amino acid metabolism pathway
Evidence codes: EXP inferred from experiment

Genes annotated directly: EXP from SMPDB (9):
AOC3, ALDH6A1, CNDP1, GAD1, ABAT, ALDH2, DPYS, UPB1, DPYD
